Organism: Homo sapiens
Source: miEAA, miRBase Cluster precursor

microRNAs (2):
hsa-mir-3140, hsa-mir-4453

microRNA set: chr4 152489327 152536516
